GO term: melatonin receptor activity
Species: Danio rerio
Database: Gene Ontology annotations
Description: Combining with melatonin, N-acetyl-5-methoxytryptamine, to initiate a change in cell activity. Melatonin is a neuroendocrine substance that stimulates the aggregation of melanosomes in melanophores, thus lightening the skin.
Identifier: GO:0008502
Parent terms: is a G protein-coupled receptor activity
Aspect: molecular function
Evidence codes: IEA electronic annotation

Genes annotated directly: enables, IEA (6):
- mtnr1al (melatonin receptor type 1A like)
- mtnr1ab (melatonin receptor 1A b)
- mtnr1aa (melatonin receptor 1A a)
- mtnr1bb (melatonin receptor 1Bb)
- mtnr1c (melatonin receptor 1C)
- mtnr1ba (melatonin receptor type 1Ba)
